vasculature development (GO:0001944)
Danio rerio, FishEnrichr library GO Biological Process 2018

Set type: genes annotated to a Gene Ontology biological process

Genes (51):
pdgfra, cdh5, smpd3, tars1, pdcd10b, scrib, cyp26a1, sirt1, appb, phactr1, nr2f1a, fam43b, tnfrsf1b, pdgfrb, padi2, ndufb11, iqsec1b, slc2a1a, spns2, foxc1b, vegfba, itga5, znf408, enpp2, glrx2,
ap1g2, cyp26c1, bmpr2b, foxc1a, itgb8, appa, bmpr2a, hdac9b, eif3ha, dab2, f3b, ndp, flt4, rcbtb1, nrp1a, pdcd10a, vegfaa, fkbpl, nr2f1b, etsrp, ap1g1, reck, iqsec1a, angpt2b, mcamb,
ntn1a
